Gene set: Apolipoprotein B mRNA editing enzyme complex
Species: Homo sapiens
Database: Enrichr library Jensen COMPARTMENTS
Set type: proteins located in a subcellular compartment
Resource: http://compartments.jensenlab.org/

Genes (109):
TET1 APOBEC3F ELOC IFNA1 APOBEC4 DDX21 CD8A PRIMPOL KDM6A MRI1 DEFB103B APOBEC3G MBD4 AICDA IFIT1 CD274 TDG DAG1 SMUG1 HSA-MIR-372-3P KHSRP CTNNA2 DND1 CNBD1 HSA-MIR-10B-5P
A1CF CHD6 TRIM22 TRAT1 CYP2A6 TRIM26 SUB1 IFNE TRIM11 APOBEC3D ZNF750 MAFB HSA-MIR-25-3P IFNB1 RNF128 NBEA RN7SL1 ELOB CBFB DNAJB11 PRUNE2 ADAR LDLR AGO2 TOPORS
CD40LG TLR3 CCL4L2 AKAP6 PIK3CA CBX4 MX1 CFI FAT1 PRKACB ERVW-1 BAG4 APOB BST2 CUL5 APOBEC3B UNG MOV10 LPA SAMHD1 MTAP CD4 MIR7-3HG SYNCRIP PPIA
TRIM5 CCL4L1 PDCD2 CDA ADA WWOX GPS1 COL14A1 TREX1 CD2 PARD3B FBXW7 CTDSPL APOBEC1 CLEC10A POLE ISG15 APOBEC2 TET2 BCYRN1 CCR5 HSA-LET-7A-5P NAT1 XIRP2 POU6F2
APOBEC3C RIT2 APOBEC3H POU4F2 CELF2 DEFB103A ZKSCAN1 MCM3AP TET3
